Organism: Homo sapiens
Source: Enrichr library Orphanet Augmented 2021
Set type: genes associated with a disease
Resource: http://www.orphadata.org/

Genes (101):
SEMA3B, SNX33, MACROD1, DVL1, URAHP, IL17RC, KAZALD1, PERM1, CDC42EP4, LAMA5, CHPF, SHISA4, NIBAN2, NR2F2, HR, MAPRE3, ANGPTL4, PCGF2, NFE2L1, PTPRU, PACSIN3, GNG12, NHSL3, CNOT12, BCAR1,
KIF1C, GTF2IRD1, DRC4, GIPC1, AGRN, PPP1R16A, GPC1, AKT1S1, TNS2, JAG2, FSTL3, SHROOM1, CCNO, ZNF205, MICALL2, CUEDC1, VWA1, SDC1, TEAD1, SPR, B4GALT2, PLCD3, HSPB1, FKBP9, DDR1,
NR2F6, RTKN, RHOD, NHERF2, DAB2IP, PPIC, LMNA, S100A16, CDC42EP1, CD276, PTPN21, WFS1, PHLDA3, GNA11, CDR2L, PLEKHH3, SHB, SIX5, S100A13, LAMB2, CASKIN2, TEAD3, EPB41L1, TRIM47, HSPB8,
BAG3, AVPI1, BMP1, BOK, GLIS2, CD151, AMOTL2, CYSRT1, PC, EGFR, ERRFI1, LRP11, P4HA2, SMTN, RHBDF1, NQO1, HSF4, TMEM54, HDAC11, ARHGEF17, CEP170B, TNFRSF12A, NOL3, MYO1C, VEGFA,
MAP3K6

Set: Familial cortical myoclonus ORPHA:319189
